Organism: Rattus norvegicus
Source: Gene Ontology annotations
Aspect: molecular function
Evidence codes: IEA electronic annotation; ISO sequence orthology; ISS sequence or structural similarity

Genes annotated directly (1):
- Dcph1 (damage control phosphatase 1): enables, ISS; IEA; ISO

GO term: fructose 6-phosphate aldolase activity
Catalysis of the reaction: D-fructose-6-phosphate = dihydroxyacetone + D-glyceraldehyde-3-phosphate.
Identifier: GO:0097023
Parent terms: is a aldehyde-lyase activity
